# muscle structure development

Organism: Bos taurus
Source: Gene Ontology annotations
Aspect: biological process
Evidence codes: IBA biological aspect of ancestor; IEA electronic annotation; ISS sequence or structural similarity

The progression of a muscle structure over time, from its formation to its mature state. Muscle structures are contractile cells, tissues or organs that are found in multicellular organisms.

Genes annotated directly (4):
- CAPN3 (calpain 3): involved in, ISS
- FXR1 (FMR1 autosomal homolog 1): involved in, IEA
- HOXA2 (homeobox A2): involved in, IEA
- SPEG (striated muscle enriched protein kinase): involved in, IEA

Genes annotated directly: involved in, IBA (6):
LDB3, PDLIM1, PDLIM2, PDLIM3, PDLIM4, PDLIM7

Further genes annotated to more specific terms (158):
A0A3Q1NI96, A0ABI0NYG5, ACTA1, ACTA2, ACTN1, ACTN2, ACTN3, ACTN4, ADAMTS15, ADAMTS5, ADPRHL1, ALPK2, ALPK3, ANKRD1, ASB2, BBS5, BMP10, BMP4, CAV2, CBY1, CCNT2, CD81, CD9, CFLAR, CHRNB1,
CHRND, CNTNAP1, COL6A1, COPRS, CSRP1, CSRP2, CSRP3, CXADR, DAG1, DDX17, DES, DLL1, DOCK1, DSP, DUSP29, DYSF, EDNRA, EDNRB, EFEMP2, ENG, FBXO40, FER1L5, FHL1, FKBP1A, FLII,
FOXH1, FOXL2, FOXP2, GATA6, GLMN, GREM1, HAND1, HDGFL2, HES1, HINFP, IGF1, IRX3, ITGB1, KDM1A, KDM6B, KLHL40, KRT19, KRT8, LEMD2, LMOD2, LMOD3, LOC515823, LOC536229, LRP2, LRRC10,
MAML1, MED1, MEF2A, MEF2C, MEGF10, MESP1, MRTFB, MSC, MSTN, MTLN, MYF5, MYF6, MYH11, MYH14, MYH7, MYL11, MYL2, MYLK, MYLK2, MYMK, MYOCD, MYOD1, MYOF, MYOG, MYOM1,
MYOM2, MYOZ1, MYOZ2, MYPN, NEBL, NEURL2, NKX2-6, NOG, NOTCH1, NPHS1, PDGFRB, PLEKHM3, POPDC1, POPDC3, POU4F1, PPP3CA, PPP3CB, PRICKLE1, PROX1, PTGFRN, QKI, RB1, RTL1, RYR1, S1PR1,
SCN11A, SDC1, SEMA4C, SGCB, SHOX2, SIK1, SIX1, SIX4, SMAD7, SRF, STRA6, TBX2, TBX20, TCAP, TCF21, TGFB1, TMEM182, TMOD1, TMOD2, TMOD3, TMOD4, TNNI3, TNNT1, TNNT2, TNNT3,
TRIM72, VPS54, VRK3, WDR1, ZBTB18, ZBTB42, ZFPM2, ZNHIT1

Identifier: GO:0061061
Parent terms: is a animal gross anatomical part developmental process
Child terms with annotated genes: muscle organ development (77); muscle cell differentiation (107); myoblast differentiation (14)
